# engulfment of apoptotic cell

Organism: Danio rerio
Source: FishEnrichr library Phenotype GeneRIF Predicted zscore
Set type: genes predicted for the term from their co-expression with genes already linked to it

Genes (101):
acvr1l, ahctf1, ambra1b, aspm, aurka, bmb, bmp15, brca2, buc, ca15b, caprin2, cdc25b, cdc6, cdh1, cdk2, cdt1, cnot8, cnp, csf3a, ctcf, ctnna1, cyp11a1.1, ddx39ab, desi2, dnmt1,
dtl, dvl2, elavl1a, enpp1, entpd1, epcam, esco2, ezh2, flii, gdf3, grna, gspt1l, hcfc1a, hells, hmmr, ifi30a, il1b, irag2, kif11, lgals2a, lnx2b, lyn, mafba, mapk14a, mcamb,
mfng, mid1ip1l, mkks, mpeg1.1, mtrex, mylipa, nanog, ncapd2, ncaph, nsmaf, nucleolin, nus1, pak4, pard6gb, pitpnaa, plk1, pou5f3, prmt6, pwp2h, rab8a, rac1a, racgap1, rarab, rbpja, rgs2,
ror2, rrm2, sall4, sass6, slc25a25a, slc3a2a, slc7a7, snu13b, sox11b, sox19b, spns1, ssrp1a, st14a, tbp, tdgf1, tmprss4a, tnfb, tnpo2a, top2a, tspan36, ttk, uhrf1, unga, urb2, wnt8a,
znf574
